# lysine metabolic process

Organism: Homo sapiens
Source: Harmonizome dataset GO Biological Process Annotations
Set type: biological process
Association: gene-biological process associations from curated gene annotations
Measurement: association by literature curation

The chemical reactions and pathways involving lysine, 2,6-diaminohexanoic acid. (Gene Ontology, GO_0006553)

Genes (9):
- AADAT (aminoadipate aminotransferase)
- PIPOX (pipecolic acid and sarcosine oxidase)
- OGDH (oxoglutarate dehydrogenase)
- DLST (dihydrolipoamide S-succinyltransferase)
- GCDH (glutaryl-CoA dehydrogenase)
- ALDH7A1 (aldehyde dehydrogenase 7 family member A1)
- SLC25A21 (solute carrier family 25 member 21)
- DLD (dihydrolipoamide dehydrogenase)
- AASS (aminoadipate-semialdehyde synthase)

Link: http://amigo.geneontology.org/amigo/term/GO:0006553
